kinesin II complex
Bos taurus, Gene Ontology annotations

A complex consisting of two distinct motor subunits that form a heterodimer complexed with a third non-motor accessory subunit, the kinesin associated protein or KAP; the KIF3 heterodimer interacts via its C-terminal portion with KAP, which is thought to regulate the binding of the motor to cargo membranes.

Identifier: GO:0016939
Parent terms: is a kinesin complex
Aspect: cellular component
Evidence codes: IEA electronic annotation

Genes annotated directly (3):
- KIF3A (kinesin family member 3A): part of, IEA
- KIF3B (kinesin family member 3B): part of, IEA
- KIFAP3 (kinesin associated protein 3): part of, IEA
